E2F8 (E2F transcription factor 8) (part 2 of 4)
Homo sapiens, TFLink, small- and large-scale evidence

Targets, continued:
ALDOC CYP3A5 IFT81 FAM227B WDR6 PCDHGA8 TCEANC CDK7 CENPI KPNA2 SAT1 LRRC8A ARL14EP TMEM177 ZIC4 INHBC UBE2Q1 SHISA8 CIRSR USP30 PRAF2 TMEM106A CPEB4 ACP1 PXYLP1
KRABD4 FAM218A ATRX RANBP17 LSS ASPM PSEN1 SIAH1 RTBDN CCDC171 S100B CRYGN KPNB1 TTC28 VAMP7 ZNF695 RASGRP4 AFG2A GINS1 SULT2B1 SLF1 IVNS1ABP RHBDF2 UXS1 PPP2CB
CLPP ALDOA STT3B CDC23 PUM1 C2orf69 LHX2 PLGRKT PALS2 PRR3 FGF22 WBP1L RHBDL2 PINX1 PDIA2 EDRF1 ANKRD24 CORO1B IL20RB PWWP3A OTULINL PLAU TPSD1 KIF2C LRRC74B
MSLN PHETA1 MYLK4 ZNF222 PHF23 TSLP SNRPB2 IYD AKT2 NPTN TMT1B KCNG1 SNAI3 CUEDC2 CCNH HOXC5 TYSND1 TOM1L2 ABCF3 TMEM234 TMEM254 UBXN2A PER1 TRAM1L1 PVR
SWSAP1 SMCR8 MED23 SHROOM3 GLB1L2 DTL GLI3 PAQR6 SAC3D1 MCIDAS SEPTIN8 SDAD1 TCL1A HTRA2 TRPT1 DDX49 ANKRD18A SMAD1 RBMS3 TOM1L1 KIF14 HHIPL1 ZNF709 ENHO STK16
HP1BP3 STK32C PDK2 TMEM134 SLC49A4 LST1 ABLIM1 CIMIP4 BEND4 SMUG1 POFUT4 AGXT EIF4G2 ZNF784 MYB KLHL18 TMEM119 BST1 BRWD1 RPS3 TTYH3 CSKMT ZNF773 PTPN11 VTI1B
ANKRD23 RAB11B CPEB2 CASS4 ZFAND2B LYPD5 CCL24 PARP3 FAAP100 PPP4R1 KRT85 USP42 ESCO2 CYP19A1 SEC22A NECTIN4 PIGL BIRC7 STK11 TP53I13 PLIN3 ATOSA CD86 FOSL2 ACAA1
SPAST CAPN14 TMEM78 MYO9A ZNF302 PFN3 PGM3 FOXL2NB ZNF493 IRAK4 CALHM6 STAM2 RPP14 DNMT1 UTRN CLDN10 POU4F2 WDR83OS ZNF585A RPL32 IMMT MTMR1 CC2D2B E2F7 MCHR1
DAZAP2 CEP20 MTHFS CALML6 KCNK12 PRKAA1 KCNA3 CRIM1 TVP23B MPZL2 SMIM10 LAMP2 ITIH1 LHX1 SELENON ZNF836 PTPRN2 PUS1 SOX6 PRPF8 CDH26 NHSL1 TCEAL3 NAPB S1PR5
CARD9 GNA13 PDCD5 NRDC ATXN2 IPO4 TOR1A TRAV8-4 NPRL3 RAB23 LAMP5 NOL12 DTNB NOPCHAP1 TJAP1 ABHD15 PCDHAC2 DDRGK1 SHISA5 GPR143 ZNF98 PCNP MUC17 SLC25A5 GBP4
UPF3A MXRA7 TOMM20 POLE3 DHX37 CEP350 CCDC107 MED30 NIPBL SLTM FMO4 COA5 DPM3 ZNF141 DNAAF3 DEAF1 RUNX3 OR6N2 DTX3 FADD PRSS42P RIMKLB FIGN AGFG1 RTL10
BEGAIN ATP1B1 GFUS NOTCH2NLA OPN3 RSU1 PTRH2 JAZF1 EXOC3L1 NUDT5 RETREG3 YIPF4 FGF8 AKR1A1 CLPSL1 GABPB1 GABRA6 GOLGA1 GREP1 UGP2 LAMTOR3 VSIG10 MOSPD3 LRRC14 ATP10A
DENND1C ZNF891 WIPF1 SBK1 MSI2 EEF1AKMT4 IFRD2 STRIP2 MSTO1 OTOS NDUFS4 TWF2 BEST3 RBM4B UBE3A PPP1R37 ATP6V1F TNFRSF6B ZNF511 ZNF512 ZDHHC17 CD274 ANXA3 NRAS AK5
NRXN3 UNC80 H2AC6 C10orf55 PRR29 RNF8 PLPP3 STK32B SPRYD4 ZFP30 MPV17L STK38L ATPAF2 IQSEC2 TMCO4 IDS POLR3E NTNG1 ZBTB8A LATS2 HSD17B12 FAM174A FAM120A FCMR SERP2
LNX2 FAM135A POLR1G SNX13 SIRPG ASTE1 MGAT1 SPATA20 IFIH1 FAM174C CALCR ZNF630 RPL34 GEMIN8 BBS12 SLC17A9 PDE5A ARMCX2 DISP3 NR0B2 PKHD1L1 HSPA12A PCK1 SURF4 GPLD1
IL4I1 GART KCNQ4 ZNF775 CCDC97 ARCN1 FDPS PCGF3 THBS4 NKD1 UGCG TBC1D14 KDM7A AMIGO1 H2BC4 MIER3 SLC67A1-AS ZNF440 SPINK4 CAPN3 UNC93B1 CEP290 GPBP1L1 SAYSD1 ARHGEF2
NKAP TIPE3 SFSWAP GALNT17 TIMM9 SMYD4 C8orf76 DAGLB CD69 NONO CR1L CHRAC1 GBX1 ALG10B SETD5 SPIRE1 TRGV8 SUPT3H MDH2 WBP1 BCL11A PRMT7 SFTPC RGL2 PRKAR1A
DNAJC22 KCNAB1 DGKQ TMEM51 SCUBE1 CEACAM3 TBXA2R UQCC4 SUSD2 ATP13A1 IER5 DAB2IP CIROZ MISFA FABP5 NT5M SLC30A6 HMG20A SLC35F5 ENDOD1 ZBTB16 CEP250 RBM34 ATP5F1D OPTN
PPP1R3B NCBP2AS2 DNAJB11 SERPINE2 CNRIP1 CCDC77 HOXA10 KLLN THAP8 MRAP2 NKTR BLVRB PUSL1 TUBB8 REEP2 ACTRT3 DHDDS EFCAB14 GSTM5 MAPK12 PHYH PSMA4 GPR35 TMEM68 WDR89
SHQ1 NTRK2 CHMP1B FZD9 STC2 NHS ADH5 DYSF MYOF UFL1 ALKBH2 TMEM18 RAB7A DUSP4 CHPF CAMKK2 SH2D6 KRT16 ZSCAN2 DCAF15 TCAF1 ARK2N NUAK2 STAM EEF1AKMT2
CFAP410 VPS13B SLC25A42 ADAMTS18 NFIC PRKACA POLR1C HDAC10 BCL6 DLGAP1 MTARC2 RHBDD3 ZNF512B TLK2 GJA1 H1-4 NDRG2 HDAC7 MAP3K9 SCAMP4 CCL28 TRADD KLHDC9 CACNG1 TSEN34
SSUH2 CLPTM1 EIF2S2 DNAAF11 UBXN8 FAR1 APTX SNAPC1 FLYWCH1 CNTN1 DSCAML1 NAIF1 MTMR10 ANLN CARMIL3 MGST2 MNS1 CD4 ENTREP3 GABRE CCR2 SPON2 ELL3 CAPN5 GAS2L3
GRAMD1C NOAZFP SLC47A1 DHRS4L2 TMPPE SLFN11 DIAPH3 ZSCAN31 COG2 PLEKHA2 HTT KRT79 SRL MICOS10-NBL1 HEATR1 ZNF623 CFAP263 PTMS GIMAP1 ACOT8 CHI3L2 ACVR1B FAM43A CNOT2 OR52E8
HSPA1A FFAR3 PGGT1B OPA3 FAM117B RTN3 CDKN3 NINL SP5 ZNF724 MAGT1 SFI1 AZIN1 ANKRD39 BCL7C SP140 PLD6 PRKX CSNK1G1 AOAH CSF2RB MARS1 LATS1 PPP1R3A CTNNBIP1
IGSF8 SP6 TRDJ2 YY1 KCNH4 NAF1 C2CD2 FANCB MATN4 KIN WDR43 TFEB TBCEL ZFYVE16 GGH DYNC2I1 LYRM7 TCTN3 BTG1 TMEM132A ZNF347 AK3 ABHD17B ZFP41 CCR1
GATD3B NDRG1 FOXP4 PLA2G4F SSC5D USP43 ATG4B SPO11 CCDC83 DGKZ ACOX3 ZNF608 HS3ST1 SRFBP1 HERC3 PTGER4 KIT REL KCNE3 GADD45A MAP3K1 TBCD MRPL49 DOK5 CDC50B
DVL3 METTL6 SPOCK1 KMT2B TTF2 SEZ6L2 PRPF18 THOC3 CXXC1 AKAP3 CEBPA ABHD4 FICD SLC25A51 PTPN21 EPS8L2 MMP11 RUBCN PCYT2 HLA-DMB RNPEPL1 CPQ SLIRP ERCC6L COL9A1
BICRA MATK IGSF11 SDC3 SFTA2 LRCOL1 LRRC59 TRPM6 SGMS2 RAB28 JMY MTERF2 SRPRA PFAS DHX15 SMIM20 SCAMP1 RIPPLY3 FNDC7 ASCL2 PARVB ZNRF1 PDE3B SLC19A1 CLECL1
SIX5 ADAM10 RHOBTB1 SORBS3 POU2F2 GAL3ST2 TRAJ54 RAB25 ANKRD13C MTMR12 ANAPC11 PPTC7 ZMYND11 LHX8 YIF1B AKAP11 ZNF398 SLC25A39 SRP19 DLGAP4 SLIRP-OT1 MIOX ERCC4 DACT1 ULK1
ABAT PHOX2B DNAJB1 FMNL2 CYRIB MUC19 PRR15L NDUFS8 PCP4L1 SACK1H UGDH CCNYL1 FAM76A RPS19 LINC02898 DNAAF1 SNIP1 FBXO6 RPUSD4 SMG6 LYSMD1 SNW1 NEDD9 FJX1 UNC5C
TRIM56 CHD8 RCAN3 UQCC2 ZNF32 BCL9 MGST1 NSDHL NTRK3 SGPP1 MYO1A SUZ12 MT-ND4 KIAA0319L ATP5MF-PTCD1 CLEC3B TBC1D5 FBXL12 SLC25A23 ADAMTSL4 KAT7 IRX4 CLCN6 ZNF286B GOLGA8B
HEATR6 CALCRL ACOT2 ABRAXAS2 INHBA ECHDC2 TNRC18 CEACAM19 RNASE13 WNT10A COL2A1 ASS1 HYAL3 CDC42EP4 ANKRD31 JMJD6 TGS1 GATA5 CSAD DNALI1 ZNF681 NELL2 CFTR SLC11A2 BBS4
CFD SH3GLB1 GPSM1 CNTNAP1 RELA PDLIM2 RNF141 RAB15 SYP ZNF48 DHTKD1 RTCB DDX46 NHLRC2 NBEA ZMYM2 DPY19L4 MAB21L4 PPM1N DSCC1 ZNF780A ZNF513 CAMKMT HAUS3 LILRA1
GRIK4 ISLR2 SRSF1 GAS7 PI4K2A ETHE1 RNF5 TSR1 TNFRSF14 ICAM5 OVOL2 CASTOR3P TGM5 ELOVL4 C11orf97 KHDC4 COX10 DZIP1L PCF11 SLC9A7 CTBP2 CD44 CBX5 PRKAR2B AAGAB
NLRP6 THAP12 HEATR5B RSL1D1 RIOK1 ADGRE2 FOXJ1 HSBP1L1 STUB1 BCAR3 HIPK1 CDC34 AMN PYCR3 RSPO2 KL TAFA2 HGF ALDH4A1 CYBA BTG3 SP4 CPM CXorf38 MAD2L2
PKIB NR4A1 KLHDC1 CD151 RPS4X SENP3 CFL1 QTRT1 NUDT4B BANP ADGRG5 PHF11 KRTAP5-1 SNX14 PRSS53 DCXR CD24 OR2J1 RTN4RL1 ECH1 TRDC GDNF EIF3D SMIM13 RAB8A
AK1 XXYLT1 TRMT44 BMP4 PLS1 ALDH3B2 AHRR TMEM44 TRMT2B PGPEP1L LARP7 AQP11 ZNF275 NOS1AP RCC2 MED21 KATNB1 UPK2 VSNL1 FAM111A BCKDHB AGAP1 METTL26 RPAP3 EEF1G
COL23A1 HUWE1 THG1L ZDHHC13 POP7 IFT56 HSCB N4BP3 NTN4 CREBZF TARDBP CBLL1 EXT2 MEMO1 OXLD1 C17orf75 ZDHHC7 COL6A3 FGFR2 ZNF654 ABCA10 KPNA5 RABGGTB SMIM5 TDP2
ZNF846 TMEM187 NUF2 NAPRT CALM2 NOL11 BTBD1 NDUFS5 CHPF2 GJA3 PTBP3 LDAH ZC3HAV1L VEGFC VPS18 WIPI2 ZFP62 SLC52A2 TRIM27 NAP1L4 MOV10 CBL TTLL5 ENOSF1 PIGQ
LRRC73 EEF2K KCNJ5 STK35 RFTN2 RETSAT TRMU TOX2 PDE1B GPC3 ADORA3 IDE TNFRSF11B GDAP2 CA13 FBXL14 CLIP4 OXCT1 SFTPB TRAFD1 DAND5 CHD5 PLEKHO2 IGSF1 SVIL
RSPH4A CCDC22 DDIT3 IRX2-DT HECW1 TMEM200A SLC30A10 ITGB7 SPIN1 SLC12A9 ACTL6A IDH3B SPPL3 CRYM DEPDC7 MIGA2 IFNAR1 ARMH4 TMEM91 TLE1 MAJIN EXOSC10 EPG5 TPX2 DGKD
KDM4C SNX18 TSR2 SHCBP1 ZNF410 DYM MRPS2 HYCC1 UBE2L6 EOGT CDK9 THAP7 ANKRD36 DDX31 DCAF13 GPCPD1 DDX28 TMEM132B CST7 PBX1 SUPT5H C1orf74 GPM6A TSGA10 GGPS1
RPL14 CLEC16A JAG1 INTS5 EDEM2 TRRAP ARMC8 CRACDL CHTF8 ZNF671 SLC25A16 DGAT2 LTC4S PTS CCL4L1 VAV1 AMMECR1L TRIM38 CRIP3 CYB5B CD58 TAOK2 PARVA FLVCR2 SACK1E
C5orf52 SETD3 MFSD2B ACAP1 ETV4 DUSP5 UROC1 ITPR3 LOXL2 TP53RK GUCD1 USP49 IFT52 SETD7 DDAH2 POLM CSNK2B ASAH1 CRNKL1 RNF217 STEEP1 RPA1 HMCN2 ALG11 AVEN
FAM9A PTPDC1 IFTAP ANO10 SPAG17 S1PR3 HPS3 LILRB2 HDLBP ARHGAP11B ADGRB3 MIDEAS MAL RFESD PYCARD ARFGAP3 DNAI4 PRKCB SH3BP2 ZG16B RAVER1 PTPN18 BMP8B ASIC4 SIRT5
SRRM1 DYNC2H1 DDR1 NXF1 CYP26B1 RASGRP2 TTC33 GTPBP10 RND1 USF2 PGP HUNK WASF1 SPATA13 DDIT4L TTC8 GLIS3 TMA16 SLC16A3 RTL6 EEA1 PXDC1 MCRIP2 LIN7B GMDS
RBBP9 S100A16 SQOR GBX2 FAM53A AASS SLC7A14 DUS4L NSMCE4A JAKMIP1 SMIM8 PACSIN2 PAIP2B GOLPH3 RIMKLA TMC2 OVOL1 FBXW2 BLOC1S3 GLCE YJU2 ZNF587 NMUR1 SART1 TESK1
CCAR1 SMAP2 MAP3K7 FAM111B GSTM3 ACACA THOC2 ATP12A ANKRD44 YWHAH P2RY12 ONECUT1 SH3BGRL SUGT1 CPSF4L SEMA6D VAMP3 NCAM1 AACS EVC SPIN4 ORAI3 ZSWIM3 LARP1B ZNF251
TEC SNRPB DDB2 HSD11B1 GOLPH3L DTYMK FLYWCH2 NPEPPS PAFAH2 CPSF3 TTC9C PCDHA4 FBXL5 BRPF3 CDKN1B HORMAD2 PGBD5 SEC23IP TREX2 RERG UBE2D4 ZFYVE27 MCRS1 LRP3 DOLPP1
RHEBL1 HOXC13 UBXN10 USP8 SLC45A1 PRMT6 HS3ST5 SCAND3 PLA2G12A VPS26B SMOX COA7 HGSNAT CBX6 IGFLR1 LHFPL2 RABIF FBXO3 ODAD3 LILRB4 CYTH4 PURG MAP7D1 RALB EIF1B
BCKDHA LLGL1 EHBP1L1 PAM16 ARRDC1 CEP43 CYP1A1 RSAD1 ACTR3 ACRBP OCSTAMP HSPA14 TMEM45A DEFB1 FAHD2A PEX1 CNBD2 EMSY ANKRD2 METAP2 CCDC40 RPL27A PRORP AP3D1 IMMP1L
TMA7 KRT13 SPACA5 SGSM1 TFAP2A KCND3 KCTD3 ADGRD2 CDKN2D CDKN1A ME1 TMEM147 RMC1 TJP1 DYRK3 THSD4 DUSP7 ASB3 CAPN8 IGDCC4 TGFBR1 BTBD9 UFD1 VCAM1 PGM2
ZNF296 PDPR UBE2G1 RHOH ASL SLC35E1 ARSJ BOLA3 CD63 ARMC7 ISOC2 MT-ATP8 NDUFA9 TMEM267 SMU1 LSP1 HNRNPR MELK NFYC RPS11 DYNLT2B ACSS2 ITGB8 UPP2 PARD6A
MLIP AOX1 MTRFR TSSC4 ATP7B ABCG2 ZNF829 CELF6 SPAG9 CLDN7 CTDSPL2 MRGPRX4 NAV3 ZNF610 HSP90AB1 CAMK2N2 AZGP1 TFR2 RCAN1 CCNY RUMY1 TAF5L NEXN ERCC1 RIT1
FBXO4 CSMD2 RASAL2 PLA2G15 SPINT1 RENBP C1QC CDH7 ABHD14A-ACY1 WDR59 AFG3L2 SLC25A21 ATE1 MKX SLC44A4 TNFRSF12A MRO C19orf33 CREB3L2 IMPACT KIAA0513 CIAO2A TAC1 ARHGAP8 CRTAC1
PPP1R14C POMGNT2 IL6ST PDZD2 GNAI2 RINL DLEU1 CBX8 TSLIG2 CHMP4C MPP7 POU2AF3 BAIAP2L1 BRPF1 ZBTB17 UCP2 C1orf216 EXOSC2 IFI27L1 MCPH1 TOPORS GRN RCE1 PDSS2 MRPL46
HS6ST3 MTERF4 MIER1 CATSPERQ SH2B1 TMEM129 TNIK ARHGEF7 ZNF329 EIF5A2 CCDC15 ALDH1A3 CMC1 MINK1 PTK2B NLRP12 ZNF462 VPS29 MTURN OSER1 MBNL3 SMIM32 H2AJ NUDCD3 THUMPD2
RPL23A FBXO11 RGS20 ZC2HC1C FBXL9P C22orf23 CHRNE GIMAP5 SLC7A1 HIP1R CCDC13 SP2 CRACR2B BCL2L12 ZNF655 CEMIP NBN MID1 TTLL11 TRAJ12 URI1 ASCL5 TSEN2 ZFP69 LTB4R
PREP F3 CCDC174 PVALEF ITSN2 POP1 VMAC KCNH6 ZNF197 MYBPC1 ST6GALNAC1 SRCIN1 CMTR1 TRIM23 HOMER3 POLB ZMAT2 HLF PASK ECHDC1 GALNS METTL21A CEP15 OCC1 PIM1
DCAKD XRN2 ARG1 TTI1 ZNF20 FXYD3 MAL2 LILRB1 SPRYD3 CLSTN3 RNASE1 EIF4E2 CASK PSMD12 MTFR1 LRRC32 PLAGL2 MEIG1 ANAPC16 ELN GREB1 HAS3 SLC38A2 MRPL47 TAL1
MRPL53 ZC3H4 ANGPTL4 ERRFI1 DDX6 CUTA TCIRG1 ESAM CSNK1A1 TBL1XR1 TUBB DGUOK CCT2 FUT3 ADGRA3 HNRNPA0 NEURL3 UHRF2 GTF2H5 RASGRF1 HYAL2 GPR157 TRIM14 METTL1 SNX17
HNRNPAB RPUSD3 MANEAL CRYBA4 ITK SRPX2 PRKRIP1 IFITM3 EVI2B TRIP11 CDK5R1 KBTBD7 TPMT TFE3 DCANP1 SLC22A11 GPATCH3 DNASE1L2 ABCF2 TMTC2 SPANXB1 SMARCD2 IL18BP ADCY4 RPRD1B
FLI1 NPM3 FAM156A INTS1 PPL EIF2B3 SOD1 ZNF555 IMMP2L RNF122 SLC12A7 FAM20A AGPAT2 CAPZA2 TRMT10A CSRP1 TNFAIP1 SRSF11 RBM14 ANKDD1A MS4A4A SDHC DNASE2B OXSR1 HLA-DMA
HCCS MORC4 SS18L2 ZNF138 TTC31 MRPL21 DGKG MACC1 UGGT1 DUSP15 GATA2 TMEM100 PABPN1L PDGFD TMEM200C FOXK2 AFF3 JMJD1C CLASP2 CASD1 SIAH3 ELOVL6 CSGALNACT1 BAX ATAT1
BHLHE40 SURF1 BCL10 ADM5 ERG MAGEH1 LY75 SIGIRR ALDH7A1 SLC35E3 MTSS2 TIMM17A NLK PTDSS2 AASDH PITX1 ARHGEF1 CSK TMPRSS3 GJC1 ABCE1 ALG3 PABIR3 FMNL3 BLOC1S4
ZNF692 ATG16L2 NOTO CCDC87 ANKRD6 NUP205 GET4 DYRK1B RDH11 SMC3 CFAP99 NECTIN2 MMP7 ARHGDIB ZNF281 MAP2K6 LMO4 DPP7 TCF12 NFATC4 RGS10 AEBP1 PMP22 CDC42SE1 PLXNA4
RSPH3 ZNF614 OSMR CNOT12 CLDN4 CCDC175 PRG2 C11orf71 ANKRD20A4P CCT7 KIF5B ATL2 ZNF335 PTPN2 NOTUM CHD6 PRR19 STK17A CDC25A UBE2E2 MAP7 ARMC12 TBC1D32 ADAM33 CNPY2
GAL3ST4 ZNF41 HNRNPF UQCRH TOP1 ABTB3 TMOD1 FMR1 SOCS7 CDCA4 GPBP1 MICAL1 MAN2B1 RASSF7 CACNA2D1 SOWAHB CSNK1G2 CD82 ZYX FITM1 CD70 PTGR3 TNS2 TRAJ18 TRAJ7
RFX3 GABBR1 RNASE4 ZFAT RPL6 SLC25A30 DGKA YAP1 PIP4K2B DEFB135 SMDT1 PTBP1 ELMOD3 HNRNPU CPXM1 AXIN2 OGDHL SPESP1 RARB ATF1 DTX3L CISD2 SOAT2 ARL14EPL TMEM263
DLX3 BCL2L14 RNF7 MACROD1 TRAM1 CCT5 SASS6 PDE9A ASDURF CDIPT GPR180 RESF1 COL4A4 ITPRIPL2 GPR62 SLC27A2 NADK2 DCTN5 KHSRP SYS1 RCL1 COL9A2 PXDN PANX1 GRSF1
RHBDD1 FBXO41 GPR4 CDK11B CCDC149 SPIN2B SPATA2 AP2S1 FAAH2 SBNO2 KLRG1 TCF3 OSBPL11 PTPRG INO80D TLR8 YPEL5 IFFO1 CLCN2 OR52B4 ADCK5 SLC31A2 TTC16 ZNF85 COQ7
CYB5A C2CD4A CGN KCTD2 GALT C2CD3 KCNS1 OMA1 KPNA7 ANKRD30A SH3BP4 ZNF345 FBXL4 TMIE ENOX2 ZNF195 FKBP3 MRPS24 ACVR1C TRIM16L LMX1A UBXN11 SPIN3 MGMT RWDD1
POGLUT1 NUMB MACO1 FBXO44 DDX42 MYOT DISC1 HIF3A STRC EEF1B2 SLC38A9 HSDL2 FBRSL1 UFC1 MAPK8IP1 PDCD10 SLC39A3 ITGA1 INKA2 TBC1D25 LIPT1 BTF3 HDAC1 UBA2 RFX5
ARG2 DONSON MRPL9 UPRT GLB1L NAA30 TOMM40 TMEM156 SLC37A1 DENND5B ETFA HSPBAP1 NFKBIA HPDL TNNT2 C15orf61 UBE4A GEM DCPS AKIP1 SOS2 NUP210 SDCBP NKAIN4 SLC25A19
PPEF1 FGF7 KAT14 USP22 ERICH6 MON1B RAMP1 ZPR1 LDOC1 ACVR2B PRXL2A CXADR SPHK2 LINS1 HRC SLC25A40 ADRA2A SERINC1 LYRM2 ZNF749 HAVCR2 BATF SEC61G SIGLEC15 CCDC62
L3HYPDH SH2D3C LOC730098 PHOSPHO2 PTPN3 BASP1 TACR2 NXPH3 KIAA0586 TAX1BP1 SLC36A3 ORC3 EPHB3 DDX18 AXIN1 EMID1 H2AZ1 ZBTB7A DPH5 RBFA PCBP1 SELENOW ANKS1B B3GALT4 CARD8
CYP39A1 OSBPL8 ARHGAP29 CCDC86 SPACA6 CACNA1C FHOD3 ARRDC4 PDE4A IL2RA PXN SLC16A2 SPOP RASSF8 KNSTRN PAPLN HOXA11 TRGV9 BLNK EHD4 DCTN1 PGK1 FLVCR1 LMNB1 GPA33
BRAP FOXA1 OSM PPP1R13L PARP1 SPEF1 NUDT16 CD37 SPARC TMEM259 BTBD19 ARMH1 CYTH1 AIF1 ABCA9 CDR2L ADAT3 LGALS8 RAB18 PDK1 MAN1C1 PSTPIP2 SPG7 SSNA1 NAT10
ZNF438 DBI DNAJC10 ALDH3A1 TXNDC11 SUCLA2 APOC2 ZFHX4 RRP1B HTR5A ABHD5 NDEL1 RWDD2B ITIH4 HSP90AA1 SPHK1 SEPTIN5 CXCR4 DUSP23 NDUFS6 RNGTT TIPE2 ATPAF1 SIGMAR1 EXOSC3
TSR3 BLTP1 FAN1 YES1 DSG2 PEX5L ETV1 ARHGDIG OGG1 PKP4 TMEM209 PIP4K2C PODN UPF1 WDR77 IGLV1-51 RGS1 RNF157 LTK SACK1G E2F6 AQP1 LINC02693 KYAT1 RPS6KB1
PDZK1 MIGA1 FBXL3 CDK4 ZNF721 ZNF107 CDS2 ENTPD7 UTP11 LONP1 GPR65 ZNF416 CHTF18 EBPL NLRP2 FAM234A SNUPN SHC2 SACK1C MOXD1 PAXIP1 MNMIP1 EXOSC9 SLC35F1 FAM240C
MAML2 ZNF737 FAM234B ANKRD10 SCAMP5 IFITM2 ZDHHC20 TMEM79 CCDC137 ACTR3B DYRK1A RAD54L2 ZSCAN32 SPAG1 CRYBB3 TMEM184B ADORA2A GDAP1L1 TSPAN31 RNF166 YIPF6 NADSYN1 REXO2 SLC46A3 AK4
ZNF649 C1GALT1C1 RPTOR TBL3 SYNJ2BP CHP2 SRARP RBMXL1 RPP38 UBE2N CCL11 PRICKLE3 NSUN6 TAGAP ALYREF NMT2 DPEP1 SAMTOR CYB5R3 PPP1R21 MS4A6E SERGEF AMDHD1 LDB1 SGSH
OPN5 TWIST1 ELL POLR2K CHRNA7 FRAT1 NMRK1 ZHX1-C8orf76 CPSF2 PLEKHO1 PLEKHD1 RUFY3 ETS2 CRELD1 UQCRC2 ELP6 PTPRM UCP3 PCMTD1 PPP1CA CCL3 BEST1 VAV2 ALDH1L1 RALYL
TLX2 SLC1A2 ZBTB11 PARP11 NPAS1 ALDH1A2 ADIPOR2 ATP8B4 GNG7 ZNF644 ERCC8 ARFRP1 TRGJP2 ANAPC15 C1D FTCD SCYL3 TNNT3 MOCS1 MRRF PRKDC ZNF804B ATG5 CCDC69 TRAIP
IL11 UBE2QL1 BIN3 ATP6V1G1 TUBA8 ZNF708 PEG10 KCNK5 IL3RA CMTM7 TULP4 TNFSF10 OSGEPL1 ZHX1 NR2C2AP ZNF707 GPNMB PTPN5 TRIM11 ARMC6 LYRM4 SC5D RUMY2 CIZ1 CDC123
RTL8A AGGF1 ARHGAP25 RRN3 WNK4 INO80B-WBP1 WDR27 SYTL4 MAFG APOBEC3C PREB APEX1 RHBDD2 NEBL ASXL2 CLDN11 TSPOAP1 ETFB SOHLH1 ADAM32 CRISPLD2 TMEM178B C21orf91 PIK3C2A AHI1
VAPB KDM5B PPP6R3 PHACTR1 ELP4 KRTAP2-3 BID GLG1 ZNF394 TMEM216 UBE2O KCNC3 SALL4 B4GAT1 CCDC47 L2HGDH QARS1 SDF4 WAC WDR13 MAP1LC3B2 ANKRD36C PRKN STK31 RDX
VCL PCMTD2 RARA ASCC2 PEAK3 DAPK1 OAS1 PYCR2 DOCK10 GRIPAP1 NIT1 PTCD2 PABIR2 SMTN SBF1 TEP1 ATP10D MECOM LYPLA2 LRP2 SLC29A4 ALB GREB1L LAMC1 MGAT4B
OLR1 FNDC3A BDH2 IWS1 CALCOCO1 EML3 TRAPPC4 HECTD4 HLA-DOA LDAF1 CA9 THBS3 THAP11 ARAF RPL17-C18orf32 PTP4A2 STAT5A TMEM41B DHFR RPS25 PPP1R18 CRTC3 ARL4D NOL6 SPEN
CENPK LRIG1 ZMPSTE24 C19orf81 POU6F1 LHFPL4 CTTNBP2NL RNF113A GABRB1 NDUFB10 CD99L2 MTCL2 GPATCH8 ZNF793 MCEE MRPS18B TMEM268 REEP3 DOP1A SAP18 GTF2IRD2B CCDC187 SAXO6 TAOK3 THSD7A
AP4S1 GANAB HSPA4L ARL2 MED26 TAF4 CREM SLC33A1 GFM2 BUB3 PCCB CAND2 PNO1 FABP7 MMRN1 BMS1 CALML4 HELQ SLC23A2 MAD2L1BP ZNF226 ARHGAP1 MRPL13 PHF14 SACK1B
PRDM8 GYG1 KDM8 SLC36A4 ZNF714 ZNF511-PRAP1 SLC39A6 UBA6 MT2A SCRT1 CD244 RRAS2 MRTO4 PIGM LNPEP OBI1 MCM8 PRELID2 TOPBP1 XRCC3 SMC4 B4GALT1 GPR161 ZNF814 NUBP1
ZCCHC2 GARNL3 SRRM5 SLC9A6 TMEM205 AXL UNKL ADISSP AHNAK2 TRBV20-1 SUV39H2 ACY3 SERAC1 HMGN2 TAMALIN TIGD1 JOSD1 LYSMD3 PAQR9 JAKMIP3 HSD17B3 E2F8 INPPL1 ELK1 SYDE1
WDR86 PITPNM2 FUT9 MRPS35 CASP5 TGOLN2 UBL3 ST8SIA4 CGAS FOSB OVCA2 ST3GAL2 KIFC3 PLAAT3 IGF2R CA5B MYL12B ERBIN SLC9B1 ABHD1 INCA1 CAPZA1 VPS13C B3GNT5 TAFA4
KIFBP AGBL5 MAPRE2 SSR1 GDPD3 ADAM29 IQCK PPIL2 RAB29 POLR1E DNPH1 HYKK TMEM86A C1QTNF6 SEMA3C STK38 TPRA1 IRX3 BEND3 ALG12 KCNG3 IRAK1 KIF19 VKORC1L1 FKTN
ZSWIM1 METTL25B CHST12 U2AF2 SETD1A BORCS7 TMEM178A ARMC5 GOLM2 ALKBH7 AARSD1 FGD3 GTSF1 BYSL GPR155 LSM2 GUCY2D DVL2 VEGFB TNFRSF1A LCORL SLC41A3 TAB1 GORAB DERPC
INTS9 FHDC1 CCNI USP39 HPCAL4 PIK3C2B RSPRY1 ICAM2 ATP5MK ABCA6 TFAP2E GPR158 ANKH FOXJ3 CSNK1D PRR16 ANKRD13D SNAPIN ZNF583 LRAT GPR84 THADA PRDM13 AP1S1 SP110
SYNGR4 LRRC8E PTPN7 ANKFY1 PCSK4 TEX30 TMEM186 DPP4 EME2 PODXL GNAO1 FOXD1 AFDN NQO1 JDP2 ZNF835 TMPRSS11D BCL2L13 PAK2 LACTB2 PMPCA SARAF FUCA2 NT5DC3 DMWD
SEPTIN4 PABPC1L DSTYK MARCO FKBP8 SMIM19 RASSF5 ZNF800 CDHR5 ARHGEF25 WDSUB1 ZNF799 HJURP LINC02881 DCLK1 ZNF664 ASH1L MTHFD1 ALOX5AP GIPC1 HSPA4 IL1RAP KDM4B ECHS1 C1orf141
UBTD1 CCDC134 KDF1 ELANE DNAJB5 MARCHF8 TRPM2 CLMP ST3GAL3 RTN4R NEURL1B EBF4 MARVELD1 ZNF624 PCOLCE STXBP4 RAB27A CAPN13 DAPP1 RIMS3 TYMP GHRHR PSMD2 FEM1B CACNB3
CRB3 SMURF2 NCF4 CDIP1 AVPR2 KIAA1586 MACIR IRGQ AHCYL1 XTBD1 RCOR3 UTP20 SORT1 ATP6V0A1 STOM BRD1 SYMPK ATIC CRISP1 PPP1R16A MPLKIP SKIC8 MTCH1 MIB2 CDKN2B
APMAP EFCAB11 NPHP1 RNF212 CCDC17 GABPB2 SATB1 SCMH1 ABCB6 SCRIB IFNGR2 PLEKHA8 TNNC2 FOXD3 KNL1 DCTN2 PFDN1 GLT8D1 KIZ KRTAP10-2 UNC50 HSPA2 CLDN16 LINC02694 ZNF248
EBF2 SGIP1 NKX2-2 CFAP44 TFG HABP4 MVB12B CNBP NECAB3 HOXA6 FIBP ALG13 SATB2 CLDN12 RNFT2 PRMT5 SLC25A10 PAMR1 FBLN2 EDARADD COQ9 AAR2 GK ARMCX6 MAST1
TSN RNASET2 NUP58 CDHR2 SLC38A1 LRRC56 CELF1 LOX OPHN1 PMVK TNK1 MAP3K19 SNX22 ATP6V0D1 TLCD5 SDR42E1 CHURC1 NR2C1 MAP6 OASL PRSS23 SLC12A2 SPG21 RABEP1 TUBA3C
KRT4 POLR2G APOBEC3H ACAD8 BLOC1S5-TXNDC5 CDK6 NFASC SMG5 CHD2 COMMD10 DDX25 FKBP14 ZNF227 NCOR1 SOWAHC UQCR10 PLPP1 HAUS2 FBH1 ADPRH ARMC9 ADGRL2 TCTA TMEM92 ADO
SPDL1 SRPK2 DNAH10 MYL6 DNAJB4 RNF175 STON1 LILRA6 ERBB3 ACTR1B CHMP6 FOXL1 NR2F1 ALOX5 TIAL1 MMEL1 GPSM2 ATF6B BUD23 MEAK7 PRR7 SEC61A2 RORA ABTB2 PELO
PYGO1 JCAD S100A5 FABP4 OCIAD2 CBX2 MCFD2 TMEM182 AP1G2 IFI6 ICAM3 NLRP14 NT5DC1 SEC24D POLR3K PROCR TMEM126A TICRR ZBED11 DCAF12 RTL8B RAD51AP1 DSE CYB561A3 ECE2
ABCD4 APLF MAGED2 M1AP ANXA4 ZNF215 MRTFA DIP2C ISCA2 ARHGDIA FOXRED2 CHMP4A LMF2 MPST LMNA LRRC69 DUSP14 CAD BARD1 PGBD3 PARP16 PROSER1 ZNF500 SLC20A1 HSPA5
BCAT1 GCDH CKMT2 BRF2 STK32A PLXND1 CES5A CEP112 RASSF2 FLAD1 ZNF414 RPL39L NDUFS7 RABAC1 MARCHF5 LAMB4 CIMAP2 RUNX2 TRIM55 FAT3 MED28 EMX2 ZNF35 KRT10-AS1 EIF3H
NDUFAB1 CD2AP RAD18 GOLT1B YOD1 ESYT2 NFS1 KRTAP10-9 USP33 EMC2 TMEM9 RPL7L1 PHF20L1 LRP8 CIT PLAA KIF9 SYNJ1 RIMS2 HOXC6 RPAP2 SFT2D1 MVD BOP1 AMY2B
NPDC1 H2AX DNAJC16 DHX58 IFT57 MAD1L1 LCLAT1 IGF1 NDUFA8 NSMF EBF3 MYBBP1A STAC3 TOMM34 ACOT13 LAPTM4B RC3H2 RAB11FIP2 PLEKHA3 CNPY4 C12orf76 WAPL ESD CREB1 NIPSNAP3B
MCF2L2 TREH ANKRD27 ENTPD5 SRF GSTM2 CHAF1B ELF2 TAFA5 ATRN ZNF837 DBR1 NRP2 LRRC61 LTBR DRC4 NET1 CALCOCO2 UBE2D2 CCNB1 GALNT12 B3GNT2 PLEKHG5 SLC39A9 CYSRT1
HOOK2 TDRKH MMRN2 KIF26A ATXN1L FAM222B DPH1 OLFM3 FDFT1 AEBP2 TALDO1 SH3BGRL2 ZSWIM9 ACOXL SIRT2 FBXL6 BMPER ITGA4 SND1 PODNL1 TMEM17 FAAP20 WDR47 SKP1 HEMK2
STX1B SLC9A5 CHMP1A ANKRD34A MOK PUS10 ADHFE1 ZNF653 CD247 LRRC8B WASF2 LTN1 WNT1 IQGAP3 RHOT2 THPO ZNF83 TRIM36 COQ4 C10orf143 SORCS2 TMEM67 USP9X C6orf52 MB21D2
EGR1 RBM38 UBAP1L MCM9 PLEKHM3 PSMD10 NOSIP SEMA6C MRGBP ENOX1 GPT2 VAPA LINC03040 BIVM RHNO1 ZNF184 GTF2A1 ZBTB26 NAXD MBTD1 ZCCHC17 UBAC2 ERH CAPG KLF2
TNC NSFL1C SLFN12 HCAR3 GTF2I UCKL1 TTC12 CLOCK BCAP29 NUP133 PKIG NR2F6 AKAP8L WNK3 FBXO36 HDC FADS6 AP3M1 ENTR1 TBC1D10A SLAIN1 TBX5 TMEM139 ESPNL MYO1F
CHCHD3 RGS19 MTMR3 SYAP1 RNASEL MMS22L CCDC122 TMEM260 HINT3 SF3B5 ZNF317 CYB5R4 NOL4 MED27 BEX1 MRI1 SACS CLASP1 LIPE POLN SRRD BET1L SLC8A2 MTMR11 MSH6
FREM2 CLCA1 ADAMTS10 GIT1 GSDMD YAF2 TEAD2 LHFPL3 DAO TMBIM6 TTYH2 CERS6 AMOT DDX39B OBSL1 SHOX2 CELF2 MICAL2 SLC22A16 POLR3G TAF8 ORAI1 MAGOH RGS22 YBX2
GON4L UQCC1 NUDT19 ANKS3 FUBP3 WDR25 ATP6V0A2 HELZ2 GOPC LYN REN ANKRD55 SEMA3A WFIKKN1 NCEH1 PTPRK SLC2A9 HDAC4 VILL CCNA1 GPR137B LGALS3 HDAC3 USP40 NPL
DUS3L TSTD1 PPP4R3B BORCS5 ARF4 MOV10L1 TBC1D1 BBS5 ADPRS ZC3H12C ADAM12 FANCE NDUFB1 FLRT1 HMGCS1 LDHB MCOLN3 PJA2 SERINC4 FBXO33 UACA UBE2L3 MTIF2 APH1B RALGAPA1
PPFIA4 LCOR GFAP TGFB2 CDKL5 TOM1 MBNL1 AIFM2 EEF1D PIGH IQCB1 PYROXD2 PPIH RTN1 FNTA RYBP MBD4 ZBP1 GABRR1 TRPM4 TAPBP RECQL4 FBXL18 NEUROG3 TMEM143
CPT2 EGLN2 ARL6 NBAS TAPBPL KIF1A NUTM1 SOX9 IPO8 B4GALT4 NSUN4 HLCS PSMA6 NUP214 GNA15 DHX32 CCZ1 STARD5 EPC2 SORBS1 CYP46A1 SPTLC3 SPOUT1 COA3 TPD52L2
SS18L1 PRRG4 KIF12 TAF9 DCP1A CNOT3 MARVELD3 CRYZL1 PLCB4 ATP11C NFIL3 YIPF5 BICRAL SLC2A8 PDCD1 CPS1 SLC39A7 POU4F1 OR2T1 RNF135 CEP57L1 DDX43 SIRT4 FMO5 FAM227A
RALA TEX264 NFATC3 FMOD AKT1S1 DCUN1D2 CACNA1D MCU CMC4 ALG5 KAZN FBXW4 DPH3 WDFY1 GOLGA4 SYN1 PGR SPCS3 ACTL6B KCNJ5-AS1 ZNF354A TMSB15A RNF223 PEX14 GPR88
PSKH1 MYF5 RGS11 WBP2 RAD52 HEATR5A FRMD8 BMP1 RNF123 RIBC1 NAGPA CRAT TBC1D22B SLC28A2 THAP5 ARHGAP24 SIAE HVCN1 PCYOX1L PLEKHA4 ERAP2 KRT80 ARL10 DDX10 GMPPB
MKRN2 RREB1 CYP2E1 GMEB1 ZNF326 FAM169A ABHD6 SYNGR3 MYRIP ZNF766 EDC4 NIBAN1 IGHJ4 MAP3K12 RABGEF1 FAM78B CARD19 RNF2 NMRAL1 COG7 RBM12 BAHCC1 LRFN4 FRMD6 CCS
GH1 CCL23 TICAM2 POLD4 CMC2 PMS1 IRAK2 RRP15 COX16 CCDC92 ESCO1 PLPPR2 RPS6KA4 TLX3 GDPGP1 POLA2 ABHD3 SNTB2 RTCA DMPK ASPSCR1 ABCB11 TMEM42 GATAD1 S100A1
MOB1A MAP3K3 DCK SLFN5 HMG20B FA2H IL20 TBX4 TRIM68 PBRM1 LOC400499 SCNN1A ONECUT2 SCAMP3 GMPPA LY6G5C YIF1A PUDP MFSD8 ZNF785 MT-CO1 ZNF225 SCN2A SLC16A1 HEATR4
ATL3 TXNDC9 KIF22 H2AC21 MRE11 BANF1 RIOX1 XPNPEP3 VSX2 ZNF627 MED20 CCDC12 ABRAXAS1 ZBTB2 BRCC3 ZSCAN29 USP31 MCL1 THAP4 WDR74 SUPT7L RBPJL ZNF620 GGNBP2 HOXB4
MAD2L1 FNBP1 SPRED1 ALPK3 NPIPB8 PRR23E UVRAG KCNK13 PLD3 NME4 KRTAP23-1 PRPSAP2 TMBIM1 MYH14 IGFBP4 ABHD17C AKAP9 HOMER2 ZKSCAN1 GRPEL1 CWC22 RGL1 DNAAF2 SHANK1 SFXN5
TLCD3A CCNO VOPP1 TRIT1 DNAJA2 TRAF3IP2 EFCAB13 NCOA3 PYGB SEC14L5 HMGN3 TXNIP TTBK2 ERO1B ASTL C1QTNF5 CCDC106 CLUL1 MED14 SLC6A15 MAP3K4 ADAMTS16 TAF3 CRY1 SCFD2
IFT43 STAT3 HMBOX1 DOCK8 CRIP1 TDH SETD2 SLCO4C1 RGS18 RXFP1 PLCG2 LAT2 PCDHGA4 DRC5 PSPH PALS1 VSX1 CS ODC1 DMTF1 EXTL3 RASSF10 TACO1 MED18 WDR41
PDGFA TMEM150C PAX3 NUCKS1 PRDM16 SLC38A6 IGHA1 ZNF579 DHCR24 JHY FPGT MYC PLRG1 GPHRA TIAM1 EIF2A ARID1B COPB2 INHBE SLC38A7 RLIG1 DTHD1 OST4 RTEL1-TNFRSF6B E2F1
ZFHX3 ARL11 DMAP1 ESYT1 TMSB10 PRPS1 EXD1 ZBTB40 PEX16 POLE4 RIPK4 USP34 ITSN1 PABPC1 NFYB SLC12A6 POLL RPS15A FAM110B RORC STYK1 C1orf167 NCBP2 PHF7 PGPEP1
TSPAN17 MARCHF6 ARHGEF3 SPA17 ADD2 FGD2 MROH1 DPP8 MRLN GIGYF2 ZNF442 ST6GALNAC2 BSX SVOPL ISG15 CCNB2 VPS33A TBX21 PGF FRA10AC1 FAS NOG RPL13A FBXW11 ETV3
EML6 KLC4 KCNB1 CHN1 CXCL16 STX3 SLAMF6 TFAM OCM NLRP11 RPL12 MRPL57 DDX59 ANKRD1 RBM4 PCDHGA2 ABI3 GAS1 MAPK10 CIMAP1C LGALSL FBXL2 AFG2B ATXN7L3B EIPR1
FKBP11 ARMC2 RFLNA TENT5A RAE1 GRIP2 EPHX2 SUPT6H STRBP STRN UBIAD1 TAF4B WWP2 TANC2 HAUS8 RAD21 SLC35G1 CDHR3 NFE2 MZT1 CACFD1 LIN7A LEPROT TRGV1 NRCAM
MROH6 VWC2 MED19 KATNAL2 NDUFS2 TCF25 RRAGC IGHMBP2 PUM2 HS3ST4 PRRG1 POMT2 APOL2 PGAM1 SLC2A1 ICMT NFIX MKI67 MC5R AP4B1 PPIC CBFA2T3 MTRF1 ACP4 XYLT1
ATP6AP2 AGO1 EPB41 NAT1 ARID4A SLC7A6 CCDC88A ESRRA OSBPL10 AKT1 NDC80 RUMY4 PSMB5 NCF2 DOCK2 HMGA2 CDKN2C PIM3 DEUP1 MRPS31 DNAH7 GBP6 RNASE3 APOE SMIM3
MLH3 TARBP1 ETFDH TRAJ4 VGLL2 ARHGAP11A COL6A2 SRP54 POM121L2 ARHGEF38 PPP6R2 TIGD3 CLNK TMEM214 DMRTA1 AMZ2 RTP4 MOB3A YIPF1 SLC25A53 PM20D2 SLA2 HMBS YDJC DBX2
CMYA5 POLR1F CFAP20DC TRAPPC6B NUDT8 DNAJA1 RICTOR IL5 LZTS1 BOD1L1 FCER2 SIRPB2 SLC22A4 RTN4RL2 TCEA3 DESI2 ARRB2 PPM1E TIMM29 COLGALT1 MRPL39 HSPD1 AGXT2 RASL11A MTNAP1
KCNT1 NPAS3 HLA-F PAQR3 PAIP1 TPCN1 H2AZ2 ZCCHC18 NR1H2 R3HDM1 MIB1 ZNF718 PTHLH ATOSB USP7 ZMAT5 RMND5A NDUFAF3 PRKG1 ERFL SSTR2 TMEM109 SERTAD3 PPIL1 HTATSF1
FZD4 ANGPTL3 OGDH FOXN4 TSNAX SH3GL1 NPB NOC3L RAB11FIP3 PGAP3 SNF8 GDI1 ARSK TRAV10 MCM2 POLD1 SLC25A43 PRUNE1 PHF10 MRM3 PDHA1 PTGDS SLC26A11 VPS4A FBXO45
WAS ETNK1 TACC2 MMP19 DENND4B ITGA2 ACKR2 OR4Q2 SPRED3 H2AC20 TVP23C CCM2L DERL3 RAD51AP2 PTGES SALL3 CEP126 PDS5B TMEM225B ITGAM EID2 CDYL2 IL40 SLC45A3 RTF1
